Organism: Candida parapsilosis CDC317
Source: Gene Ontology annotations
Aspect: molecular function
Evidence codes: IEA electronic annotation

Genes annotated directly (4):
- CAP1 (DNA-binding transcription factor): enables, IEA
- SKN7 (kinase-regulated stress-responsive transcription factor): enables, IEA
- SWI4 (SBF complex DNA-binding subunit): contributes to, IEA
- SWI6 (transcriptional regulator): enables, IEA

GO term: RNA polymerase II cis-regulatory region sequence-specific DNA binding
Binding to a specific upstream regulatory DNA sequence (transcription factor recognition sequence or binding site) located in cis relative to the transcription start site (i.e., on the same strand of DNA) of a gene transcribed by RNA polymerase II.
Identifier: GO:0000978
Parent terms: is a RNA polymerase II transcription regulatory region sequence-specific DNA binding; is a cis-regulatory region sequence-specific DNA binding
